Organism: Danio rerio
Source: FishEnrichr library Phenotype GeneRIF Predicted zscore
Set type: genes predicted for the term from their co-expression with genes already linked to it

Genes (95):
cdt1 lfng hspb1 mapk14a hdac1 ajuba actl6a apela gpc4 dkc1 id1 sae1 asb11 gar1 pnn hes3 smad5 ruvbl1 smo pwp2h ctnna1 slc43a1a dpy30 arf1 fgf3
cdc25b unga aspm alcamb ctcf ddx39ab rarab aurkb smarca4a nusap1 snai1a aurka pou5f3 rac1a vox tbx16 stm cdx4 cdk2 elavl1a metap2b prim1 etv4 polr1d e2f7
racgap1 ezh2 ror2 ccnd1 dld dvl2 gspt1l fzd7b sec13 cdkn1ca akap12b selenoh foxi1 kri1 prps1a ttk nucleolin hells ddx27 sox11b sox3 snu13b tdgf1 panx1a fbl
rad21a ncaph ryk vangl2 pes1 hcfc1a dtl ssrp1a cdc6 ruvbl2 bmp2b bms1 ybx1 nop10 smyd5 nog1 sall4 rbmx prmt6 gsc

Set: branched-chain amino acid metabolic process
